Disease: RASopathy
Species: Mus musculus
Database: Rat Genome Database disease ontology annotations
Description: A syndrome that has material basis in mutations in genes that alter the Ras subfamily and mitogen-activated protein kinases that control signal transduction.
Identifier: DOID:0080690
Synonyms: RAS/mitogen-activated protein kinase syndrome; RASopathies
Parent terms: is a syndrome
Child terms with annotated genes: Costello syndrome (8); cardiofaciocutaneous syndrome (7); Watson syndrome (1); Legius syndrome (1); Noonan syndrome-like disorder with loose anagen hair (2); neurofibromatosis-Noonan syndrome (3); Noonan syndrome with multiple lentigines (6); schwannomatosis (6); Noonan syndrome (42); neurofibromatosis (21)
Evidence codes: IAGP association of genotype and phenotype; ISO sequence orthology

Genes annotated directly (27):
- Raf1 (Raf1 proto-oncogene, serine/threonine kinase): ISO from ClinVar PMID:10064593; ISO from ClinVar PMID:11447113
- Sos2 (SOS Ras/Rho guanine nucleotide exchange factor 2): ISO from ClinVar PMID:25741868
- C2cd2l (C2 calcium-dependent domain containing 2-like): ISO from ClinVar PMID:22742743
- Map2k1 (mitogen-activated protein kinase kinase 1): ISO from ClinVar PMID:10502786; ISO from ClinVar PMID:12370306
- Nf1 (neurofibromin 1): ISO from ClinVar PMID:10712197
- Nras (Nras proto-oncogene, GTPase): ISO from ClinVar PMID:10821536
- Ptpn11 (protein tyrosine phosphatase, non-receptor type 11): ISO from ClinVar PMID:000037664; ISO from ClinVar PMID:10594032; ISO from ClinVar PMID:24820750; 10 more
- Ppp1cb (protein phosphatase 1 catalytic subunit beta): ISO from ClinVar PMID:24033266
- Lztr1 (leucine-zipper-like transcriptional regulator, 1): ISO from ClinVar PMID:16199547
- Rit1 (Ras-like without CAAX 1): ISO from ClinVar PMID:23791108; ISO PMID:26714497
- Braf (B-Raf proto-oncogene, serine/threonine kinase): ISO from ClinVar PMID:11313766
- Rras2 (RAS oncogene related 2): ISO from ClinVar PMID:25741868
- Kras (Kras proto-oncogene, GTPase): ISO from ClinVar PMID:11668624
- Nlrx1 (NLR family member X1): ISO from ClinVar PMID:22742743
- Hras (Hras proto-oncogene, GTPase): ISO from ClinVar PMID:11150980; ISO from ClinVar PMID:16170316
- Sos1 (SOS Ras/Rac guanine nucleotide exchange factor 1): ISO from ClinVar PMID:10675333; ISO from ClinVar PMID:11333268
- Snapc5 (small nuclear RNA activating complex, polypeptide 5): ISO from ClinVar PMID:28492532
- Dpagt1 (dolichyl-phosphate N-acetylglucosaminephosphotransferase 1): ISO from ClinVar PMID:22742743
- Adra2a (adrenergic receptor, alpha 2a): ISO from ClinVar PMID:24739123
- Cbl (Cbl proto-oncogene): ISO from ClinVar PMID:10684856
- Map2k2 (mitogen-activated protein kinase kinase 2): ISO from ClinVar PMID:15175348; ISO from ClinVar PMID:16199547
- Mras (muscle and microspikes RAS): ISO from ClinVar PMID:25741868
- Lrrc56 (leucine rich repeat containing 56): ISO from ClinVar PMID:10716188; ISO from ClinVar PMID:11150980
- Clcn1 (chloride channel, voltage-sensitive 1): ISO from ClinVar PMID:23152584
- Shoc2 (Shoc2, leucine rich repeat scaffold protein): ISO from ClinVar PMID:17576681
- Ddc (dopa decarboxylase): ISO from ClinVar PMID:18567514
- Rreb1 (ras responsive element binding protein 1): IAGP from MouseDO

Further genes annotated to more specific terms (38):
- Gabbr1 (gamma-aminobutyric acid type B receptor subunit 1)
- Rasa2 (RAS p21 protein activator 2)
- Spred1 (sprouty protein with EVH-1 domain 1, related sequence)
- Smarce1 (SWI/SNF related BAF chromatin remodeling complex subunit E1)
- Ywhaz (tyrosine 3-monooxygenase/tryptophan 5-monooxygenase activation protein, zeta polypeptide)
- Epha2 (Eph receptor A2)
- Rnf135 (ring finger protein 135)
- Apaf1 (apoptotic peptidase activating factor 1)
- Pten (phosphatase and tensin homolog)
- Erf (Ets2 repressor factor)
- Pts (6-pyruvoyl-tetrahydropterin synthase)
- Kat6b (K(lysine) acetyltransferase 6B)
- Nod2 (nucleotide-binding oligomerization domain containing 2)
- Bglap (bone gamma carboxyglutamate protein)
- Serpine1 (serine (or cysteine) peptidase inhibitor, clade E, member 1)
- Arid1b (AT-rich interaction domain 1B)
- Nf2 (neurofibromin 2)
- Plg (plasminogen)
- Dcaf8 (DDB1 and CUL4 associated factor 8)
- Crebbp (CREB binding protein)
- Smarcb1 (SWI/SNF related BAF chromatin remodeling complex subunit B1)
- F11 (coagulation factor XI)
- Ext1 (exostosin glycosyltransferase 1)
- Plat (plasminogen activator, tissue)
- Brpf1 (bromodomain and PHD finger containing, 1)
- Gjb2 (gap junction protein, beta 2)
- Rras (RAS oncogene related)
- Igfals (insulin-like growth factor binding protein, acid labile subunit)
- Mapk1 (mitogen-activated protein kinase 1)
- Lrsam1 (leucine rich repeat and sterile alpha motif containing 1)
- Slc19a3 (solute carrier family 19, member 3)
- Notch1 (notch 1)
- Spred2 (sprouty-related EVH1 domain containing 2)
- Vegfa (vascular endothelial growth factor A)
- Igf1 (insulin-like growth factor 1)
- Rala (Ras like proto-oncogene A)
- Tlk2 (tousled-like kinase 2 (Arabidopsis))
- Rora (RAR-related orphan receptor alpha)
